Organism: Homo sapiens
Source: Enrichr library Rummagene transcription factors
Set type: gene sets mined from supplementary tables of open-access papers
Resource: https://rummagene.com/

Genes (34):
GRK1, LAMA1, CYP11B1, SLC2A4, CEBPE, PRDM8, CDKN2B, FOXO4, SIX5, TEX11, MTHFR, TSHZ2, PSD, PLEKHA4, INKA2, NIN, LRIT1, ZCCHC4, FOXC2, SNAPC2, MEGF8, TONSL, BARX1, ADAMTSL2, FOXE1,
GJA8, EPO, CDKN2A, TMEM179B, CYP11B2, ELAVL3, ZNF646, DOHH, PTPRS

Gene set: PMC5216924-oncotarget-07-47061-s002.xlsx-Blatt1-LPS 1 IRF6
Study: PMC5216924
